GABA biosynthetic process
Bos taurus, Gene Ontology annotations

The chemical reactions and pathways resulting in the formation of gamma-aminobutyric acid (GABA, 4-aminobutyrate), an amino acid which acts as a neurotransmitter in some organisms.

Identifier: GO:0009449
Synonyms: 4-aminobutanoate biosynthesis; 4-aminobutanoate biosynthetic process; 4-aminobutyrate biosynthesis; 4-aminobutyrate biosynthetic process; GABA biosynthesis; gamma-aminobutyric acid anabolism
Parent terms: is a amino acid biosynthetic process; is a non-proteinogenic amino acid biosynthetic process
Aspect: biological process
Evidence codes: IBA biological aspect of ancestor; IDA direct assay; IEA electronic annotation

Genes annotated directly (3):
- GAD2 (glutamate decarboxylase 2): involved in, IBA
- GAD1 (glutamate decarboxylase 1): involved in, IBA; IEA
- ALDH2 (aldehyde dehydrogenase 2 family member): involved in, IDA PMID:1449496
